Organism: Bos taurus
Source: Gene Ontology annotations
Aspect: molecular function
Evidence codes: IEA electronic annotation

Genes annotated directly (1):
- GMPS: enables, IEA

GO term: GMP synthase activity
Catalysis of the reaction: ATP + XMP + NH4+ = AMP + diphosphate + GMP + 2H+.
Identifier: GO:0003921
Parent terms: is a ligase activity, forming carbon-nitrogen bonds; part of GMP synthase (glutamine-hydrolyzing) activity
